Disease: autosomal dominant limb-girdle muscular dystrophy type 3
Species: Danio rerio
Database: Alliance of Genome Resources disease annotations
Description: An autosomal dominant limb-girdle muscular dystrophy that has material basis in heterozygous mutation in the HNRNPDL gene on chromosome 4q21.
Identifier: DOID:0110306
Synonyms: autosomal dominant limb-girdle muscular dystrophy type 1G; LGMD1G; muscular dystrophy limb-girdle type 1G
Parent terms: is a autosomal dominant limb-girdle muscular dystrophy
Evidence codes: IEA electronic annotation

Associated genes (5):
- hnrnpaba (heterogeneous nuclear ribonucleoprotein A/Ba): implicated via orthology, IEA based on HRP1 (Sce)
- hnrnpdl (heterogeneous nuclear ribonucleoprotein D like): implicated via orthology, IEA based on HNRNPDL (Hsa)
- msi1b (musashi RNA binding protein 1b): implicated via orthology, IEA based on HRP1 (Sce)
- msi2a (musashi RNA-binding protein 2a): implicated via orthology, IEA based on HRP1 (Sce)
- msi2b (musashi RNA-binding protein 2b): implicated via orthology, IEA based on HRP1 (Sce)
